# positive regulation of vascular associated smooth muscle cell apoptotic process

Organism: Homo sapiens
Source: miEAA, miRPathDB GO Biological process mature

microRNAs (12):
hsa-miR-1-3p hsa-miR-202-3p hsa-miR-203a-3p hsa-miR-218-5p hsa-miR-221-3p hsa-miR-3156-3p hsa-miR-4272 hsa-miR-4302 hsa-miR-490-5p hsa-miR-524-5p hsa-miR-590-5p hsa-miR-93-5p
